Organism: Canis lupus familiaris
Source: Gene Ontology annotations
Aspect: biological process
Evidence codes: IEA electronic annotation

Genes annotated directly: involved in, IEA (4):
AGT, PRKRIP1, SLC4A5, LGMN

Further genes annotated to more specific terms (43):
- ABCG2 (ATP binding cassette subfamily G member 2)
- ADCY6 (adenylate cyclase 6)
- ADM (adrenomedullin)
- ADM2 (adrenomedullin 2)
- ADM5 (adrenomedullin 5 (putative))
- AMN (amnion associated transmembrane protein)
- AQP1 (aquaporin 1)
- AQP2 (aquaporin 2)
- ATP6V0A4 (ATPase H+ transporting V0 subunit a4)
- AVPR2 (arginine vasopressin receptor 2)
- CD34 (CD34 molecule)
- CHRNB4 (cholinergic receptor nicotinic beta 4 subunit)
- CLDN16 (claudin 16)
- CLDN19 (claudin 19)
- CLDN4 (claudin 4)
- CLN3 (CLN3 lysosomal/endosomal transmembrane protein, battenin)
- EDN1 (endothelin 1)
- EDNRA (endothelin receptor type A)
- EDNRB (endothelin receptor type B)
- GNAS (GNAS complex locus)
- HNF1A (HNF1 homeobox A)
- INPP5K (inositol polyphosphate-5-phosphatase K)
- ITGA3 (integrin subunit alpha 3)
- JCHAIN (joining chain of multimeric IgA and IgM)
- KCNMA1 (potassium calcium-activated channel subfamily M alpha 1)
- KCNQ1 (potassium voltage-gated channel subfamily Q member 1)
- KLHL3 (kelch like family member 3)
- MCAM (melanoma cell adhesion molecule)
- MYO1E (myosin IE)
- NHERF1 (NHERF family PDZ scaffold protein 1)
- OXSR1 (oxidative stress responsive kinase 1)
- PRKACA (protein kinase cAMP-activated catalytic subunit alpha)
- PTH (parathyroid hormone)
- PTH1R (parathyroid hormone 1 receptor)
- SCN11A (sodium voltage-gated channel alpha subunit 11)
- SLC12A3 (solute carrier family 12 member 3)
- SLC22A6 (solute carrier family 22 member 6)
- SLC5A4 (solute carrier family 5 member 4)
- SLC6A18 (solute carrier family 6 member 18)
- STK39 (serine/threonine kinase 39)
- TBC1D8B (TBC1 domain family member 8B)
- TRPV5 (transient receptor potential cation channel subfamily V member 5)
- WNK4 (WNK lysine deficient protein kinase 4)

GO term: renal system process
An organ system process carried out by any of the organs or tissues of the renal system. The renal system maintains fluid balance, and contributes to electrolyte balance, acid/base balance, and disposal of nitrogenous waste products. In humans, the renal system comprises a pair of kidneys, a pair of ureters, urinary bladder, urethra, sphincter muscle and associated blood vessels; in other species, the renal system may comprise related structures (e.g., nephrocytes and malpighian tubules in Drosophila).
Identifier: GO:0003014
Synonyms: excretory system process
Parent terms: is a system process
Child terms with annotated genes: renal system process involved in regulation of systemic arterial blood pressure (1); renal water homeostasis (4); renal sodium ion transport (9); renal water transport (2); regulation of urine volume (6); micturition (3); renal absorption (23); renal filtration (8); renal tubular secretion (6)
